Cry1 (cryptochrome circadian regulator 1)
Mus musculus, TFLink, small- and large-scale evidence

Targets (1):
- Per2 (period circadian clock 2)
